Organism: Candida dubliniensis CD36
Source: Gene Ontology annotations
Aspect: biological process
Evidence codes: IEA electronic annotation

Genes annotated directly (2):
- DLH1 (recombinase): acts upstream of or within, IEA
- RAD54 (DNA-dependent ATPase): acts upstream of or within, IEA

GO term: meiotic gene conversion
The cell cycle process in which genetic information is transferred from one helix to another. It often occurs in association with general genetic recombination events, and is believed to be a straightforward consequence of the mechanisms of general recombination and DNA repair. For example, meiosis might yield three copies of the maternal version of an allele and only one copy of the paternal allele, indicating that one of the two copies of the paternal allele has been changed to a copy of the maternal allele.
Identifier: GO:0006311
Synonyms: gene conversion without reciprocal crossover
Parent terms: is a gene conversion; is a meiosis I cell cycle process
